Organism: Homo sapiens
Source: Probes & Drugs

Targets (40):
- RORC (RAR related orphan receptor C): biochemical pActivity 4.6
- CYP1A2 (cytochrome P450 family 1 subfamily A member 2): biochemical pActivity 4.9
- TGR: biochemical pActivity 5.05
- FFP: biochemical pActivity 4.5
- BLM (BLM RecQ like helicase): biochemical pActivity 8.25
- LMNA (lamin A/C): biochemical pActivity 4.85
- ALDH1A1 (aldehyde dehydrogenase 1 family member A1): biochemical pActivity 4.4
- CYP3A4 (cytochrome P450 family 3 subfamily A member 4): biochemical pActivity 7.3
- THPO (thrombopoietin): biochemical pActivity 5.0
- PHKA2 (phosphorylase kinase regulatory subunit alpha 2): biochemical pActivity 5.35
- GMNN (geminin DNA replication inhibitor): biochemical pActivity 4.75
- ALOX15 (arachidonate 15-lipoxygenase): biochemical pActivity 5.9
- DRD4 (dopamine receptor D4): cellular pActivity 7.77
- ADRA2A (adrenoceptor alpha 2A): biochemical pActivity 5.52
- ADRA2C (adrenoceptor alpha 2C): biochemical pActivity 5.52
- DRD1 (dopamine receptor D1): biochemical pActivity 7.85; cellular pActivity 7.72
- HSD17B10 (hydroxysteroid 17-beta dehydrogenase 10): biochemical pActivity 5.85
- POLB (DNA polymerase beta): biochemical pActivity 4.05
- HPGD (15-hydroxyprostaglandin dehydrogenase): biochemical pActivity 5.2
- REP: biochemical pActivity 5.98
- DRD3 (dopamine receptor D3): cellular pActivity 6.77
- ADRB1 (adrenoceptor beta 1): biochemical pActivity 5.82
- PKM (pyruvate kinase M1/2): biochemical pActivity 6.48
- DRD5 (dopamine receptor D5): cellular pActivity 7.8
- ADRB2 (adrenoceptor beta 2): biochemical pActivity 5.92
- HTR2C (5-hydroxytryptamine receptor 2C): biochemical pActivity 5.62
- TP53 (tumor protein p53): biochemical pActivity 4.5
- ADRA2B (adrenoceptor alpha 2B): biochemical pActivity 5.52
- CYP2D6 (cytochrome P450 family 2 subfamily D member 6 (gene/pseudogene)): biochemical pActivity 4.9
- NFKB1 (nuclear factor kappa B subunit 1): biochemical pActivity 5.2
- GAA (alpha glucosidase): biochemical pActivity 5.6
- KDM4E (lysine demethylase 4E): biochemical pActivity 4.68
- ADCY5 (adenylate cyclase 5): biochemical pActivity 7.22
- LEF: biochemical pActivity 4.5
- DRD2 (dopamine receptor D2): biochemical pActivity 6.62; cellular pActivity 5.79
- MAPK1 (mitogen-activated protein kinase 1): biochemical pActivity 4.9
- PMP22 (peripheral myelin protein 22): biochemical pActivity 4.17
- CYP2C9 (cytochrome P450 family 2 subfamily C member 9): biochemical pActivity 4.4
- HIF1A (hypoxia inducible factor 1 subunit alpha): biochemical pActivity 5.3
- MAPT (microtubule associated protein tau): biochemical pActivity 4.7

Compound: DAR-0100A
